METTL4 (Homo sapiens): relations recorded in MSigDB transcription factor motif sets

METTL4 has its expression controlled by YY1; ZIC1; ZIC2; ZIC3.